# Neoplastic Processes

Organism: Homo sapiens
Source: Comparative Toxicogenomics Database

Marker or mechanism genes (10):
- APOBEC3A (apolipoprotein B mRNA editing enzyme catalytic subunit 3A): PMID 26258849
- APOBEC3B (apolipoprotein B mRNA editing enzyme catalytic subunit 3B): PMID 26258849
- ERG (ETS transcription factor ERG): PMID 27783944
- ETV1 (ETS variant transcription factor 1): PMID 27783944
- ETV4 (ETS variant transcription factor 4): PMID 27783944
- ETV5 (ETS variant transcription factor 5): PMID 27783944
- EWSR1 (EWS RNA binding protein 1): PMID 27783944
- HDLBP (high density lipoprotein binding protein): PMID 25129143
- HOXD9 (homeobox D9): PMID 26075790
- HRAS (HRas proto-oncogene, GTPase): PMID 12082015

Identifier: MESH:D009385
